Gene list: ibd5
Species: Homo sapiens
Database: Harmonizome dataset GeneRIF Biological Term Annotations
Set type: biological term
Association: gene-biological term associations from literature-supported statements describing functions of genes
Measurement: association by literature curation

Genes (7):
- CTLA4 (cytotoxic T-lymphocyte associated protein 4)
- IBD5 (inflammatory bowel disease 5)
- ATG16L1 (autophagy related 16 like 1)
- SLC22A4 (solute carrier family 22 member 4)
- IL23R (interleukin 23 receptor)
- NOD2 (nucleotide binding oligomerization domain containing 2)
- SLC22A5 (solute carrier family 22 member 5)
